Organism: Arabidopsis thaliana
Source: Gene Ontology annotations
Aspect: biological process
Evidence codes: IMP mutant phenotype

Genes annotated directly (1):
- AtPOT1a (Nucleic acid-binding, OB-fold-like protein): involved in, IMP PMID:16107718

GO term: positive regulation of telomere maintenance
Any process that activates or increases the frequency, rate or extent of a process that affects and monitors the activity of telomeric proteins and the length of telomeric DNA.
Identifier: GO:0032206
Synonyms: up regulation of telomere maintenance; up-regulation of telomere maintenance; upregulation of telomere maintenance
Parent terms: is a regulation of telomere maintenance; is a positive regulation of DNA metabolic process; is a positive regulation of chromosome organization
Regulates: positively regulates telomere maintenance
Child terms with annotated genes: positive regulation of telomere maintenance via telomere lengthening (1)
